microRNA set: GPR21
Species: Homo sapiens
Database: miEAA, NPInter mature

microRNAs (11):
hsa-miR-647 hsa-miR-15b-3p hsa-miR-1270 hsa-miR-760 hsa-miR-210-3p hsa-miR-93-3p hsa-miR-501-3p hsa-miR-887-3p hsa-miR-15a-3p hsa-miR-3166 hsa-miR-653-5p
